Organism: Homo sapiens
Source: Probes & Drugs

Targets (10):
- ALDH1A1 (aldehyde dehydrogenase 1 family member A1): biochemical pActivity 7.4
- ALDH2 (aldehyde dehydrogenase 2 family member): biochemical pActivity 5.84
- FAAH (fatty acid amide hydrolase): covalent; biochemical pActivity 4.1
- FBP1 (fructose-bisphosphatase 1): covalent
- MGLL (monoglyceride lipase): covalent; biochemical pActivity 6.66
- PDK1 (pyruvate dehydrogenase kinase 1): covalent; biochemical pActivity 6.82
- PDK2 (pyruvate dehydrogenase kinase 2): biochemical pActivity 6.75
- PDK3 (pyruvate dehydrogenase kinase 3): biochemical pActivity 5.54
- PHGDH (phosphoglycerate dehydrogenase): biochemical pActivity 6.68
- REP: biochemical pActivity 5.65

Compound: JX06
